# G1/S DNA Damage Checkpoints

Organism: Homo sapiens
Source: Harmonizome dataset Reactome Pathways 2024
Set type: pathway
Association: protein-pathway associations from curated pathways
Measurement: association by literature curation

Genes (55):
- ADRM1 (ADRM1 26S proteasome ubiquitin receptor)
- ATM (ATM serine/threonine kinase)
- CCNA1 (cyclin A1)
- CCNA2 (cyclin A2)
- CCNE1 (cyclin E1)
- CCNE2 (cyclin E2)
- CDC25A (cell division cycle 25A)
- CDK2 (cyclin dependent kinase 2)
- CDKN1A (cyclin dependent kinase inhibitor 1A)
- CDKN1B (cyclin dependent kinase inhibitor 1B)
- CDKN2A (cyclin dependent kinase inhibitor 2A)
- CHEK1 (checkpoint kinase 1)
- CHEK2 (checkpoint kinase 2)
- COP1 (COP1 E3 ubiquitin ligase)
- MDM2 (MDM2 proto-oncogene)
- MDM4 (MDM4 regulator of p53)
- PCBP4 (poly(rC) binding protein 4)
- PHF20 (PHD finger protein 20)
- PSMA1 (proteasome 20S subunit alpha 1)
- PSMA2 (proteasome 20S subunit alpha 2)
- PSMA3 (proteasome 20S subunit alpha 3)
- PSMA4 (proteasome 20S subunit alpha 4)
- PSMA5 (proteasome 20S subunit alpha 5)
- PSMA6 (proteasome 20S subunit alpha 6)
- PSMA7 (proteasome 20S subunit alpha 7)
- PSMB1 (proteasome 20S subunit beta 1)
- PSMB2 (proteasome 20S subunit beta 2)
- PSMB3 (proteasome 20S subunit beta 3)
- PSMB4 (proteasome 20S subunit beta 4)
- PSMB5 (proteasome 20S subunit beta 5)
- PSMB6 (proteasome 20S subunit beta 6)
- PSMB7 (proteasome 20S subunit beta 7)
- PSMC1 (proteasome 26S subunit, ATPase 1)
- PSMC2 (proteasome 26S subunit, ATPase 2)
- PSMC3 (proteasome 26S subunit, ATPase 3)
- PSMC4 (proteasome 26S subunit, ATPase 4)
- PSMC5 (proteasome 26S subunit, ATPase 5)
- PSMC6 (proteasome 26S subunit, ATPase 6)
- PSMD1 (proteasome 26S subunit, non-ATPase 1)
- PSMD11 (proteasome 26S subunit, non-ATPase 11)
- PSMD12 (proteasome 26S subunit, non-ATPase 12)
- PSMD13 (proteasome 26S subunit, non-ATPase 13)
- PSMD14 (proteasome 26S subunit, non-ATPase 14)
- PSMD2 (proteasome 26S subunit ubiquitin receptor, non-ATPase 2)
- PSMD3 (proteasome 26S subunit, non-ATPase 3)
- PSMD6 (proteasome 26S subunit, non-ATPase 6)
- PSMD7 (proteasome 26S subunit, non-ATPase 7)
- PSMD8 (proteasome 26S subunit, non-ATPase 8)
- RPS27A (ribosomal protein S27a)
- SEM1 (SEM1 26S proteasome subunit)
- TP53 (tumor protein p53)
- UBA52 (ubiquitin A-52 residue ribosomal protein fusion product 1)
- UBB (ubiquitin B)
- UBC (ubiquitin C)
- ZNF385A (zinc finger protein 385A)

Link: https://reactome.org/PathwayBrowser/#/R-HSA-69615
